microglia development
Gallus gallus, Gene Ontology annotations

The process aimed at the progression of a microglial cell over time, from initial commitment of the cell to a specific fate, to the fully functional differentiated cell.

Identifier: GO:0014005
Synonyms: microglial cell development
Parent terms: is a glial cell development; is a myeloid cell development; part of microglia differentiation
Aspect: biological process
Evidence codes: IEA electronic annotation

Genes annotated directly (1):
- APP (amyloid beta precursor protein): involved in, IEA
